microRNA set: CAUGGUU
Species: Gallus gallus
Database: miEAA, miRBase Seed family mature

microRNAs (1):
gga-miR-6576-5p
